# DMRT1 (doublesex and mab-3 related transcription factor 1)

Organism: Homo sapiens
Source: ChEA3 tissue library, urinary
Content: genes co-expressed with the factor in samples of this tissue

Co-expressed genes (300):
RP5-1158E12.2, EEF1A1P17, ENTR1P2, RP4-791C19.1, EIF4A1P6, HSP90AB7P, AC006539.2, RP4-775C13.1, EEF1A1P12, DHX9P1, GLDCP1, CTD-2122P11.1, RP11-343B5.1, VWA8P1, BRD7P5, SLC25A5P5, TUBB8, ABCF2P1, RIOK3P1, EEF1B2P2, PTGES3P1, RP11-124D2.7, BRD7P2, VDAC1P10, RPL30P2,
RP11-386M24.4, RPL17P51, UBBP4, RP11-585F1.8, RP6-218J18.2, FAM120C, RPS7P11, CLUHP6, RPS4XP3, RP11-265B8.5, RP11-490K7.1, RP11-746M1.8, TUBB4BP7, TCP1P1, RP11-369G6.2, COPS5P1, RP11-555H23.1, RPL7AP38, FTH1P2, EEF1A1P27, IMMTP1, AC108039.1, AC079305.5, RPL4P3, AC099535.4,
RP11-214N15.5, CYCSP42, NUCKS1P1, RP11-434I12.5, ARL6IP1P1, CTD-2102P23.1, RPL35P5, CACNG2, RP11-129H15.4, PTMAP8, RP11-110J1.2, PEBP1P2, RPL17P20, SUCLG2P2, COP1P1, CTB-95D12.1, RP11-92C4.4, HNRNPA1P43, EIF5P1, RP4-800M22.1, GAPDHP65, RPSAP28, CHCHD3P3, RP11-51O6.1, RP11-359B20.1,
RP1-146I3.1, CCT5P1, RPL5P29, HSP90B2P, NPM1P8, RP11-161H23.10, RPL24P4, CTD-2538A21.1, GOT2P2, HSPA8P16, STK24P1, NACA3P, PFN1P11, HNRNPA3P15, RP11-286H14.4, PA2G4P1, HNRNPA1P46, RP11-440K22.1, AC005077.7, RPS7P6, ELL2P1, RPS4XP20, AC007238.1, RP11-722G7.1, RPL19P14,
RPS17P2, PAICSP2, RPL4P4, AC013470.6, DPH3P1, SUCLA2P3, RP11-32B5.1, CHRNA2, RP11-313E4.1, RP11-229A12.2, RPL10P1, RP11-411B10.5, GAPDHP51, RP11-54O7.10, AC010132.11, RP3-467N11.2, RPS23P7, PGAM1P2, USP8P1, RP11-567G24.1, RP11-672L10.5, RP11-482L11.1, VTI1BP1, RP11-524L6.2, RP13-75G22.1,
CTC-448F2.3, BTF3L4P3, MTRNR2L13, RP11-603K19.1, RP11-549B18.3, HSPD1P8, AC091654.7, RP11-804H8.5, RP11-958J22.2, RP11-438O11.1, RP11-305L7.5, PDIA3P1, AC005795.1, PFN1P1, AC114755.4, RPL29P24, AC104076.2, XXBAC-B444P24.10, RP11-329A14.2, AHCYP7, CTB-85P21.1, HNRNPA3P2, EIF3LP2, ST13P18, RP11-23F23.3,
SULT1D1P, CSNK1A1L, RP11-438L7.3, RP11-325P15.2, RP11-241J12.3, RP11-759L5.2, EEF1A1P16, RP11-166J22.1, RP11-252I13.1, RP11-829H16.2, ALDH7A1P3, THAP12P9, VDAC1P2, UBBP1, RP11-956A19.1, RP11-355K23B.1, RP5-836E8.1, RP11-126D17.1, KASH5, RPLP1P11, AC009413.2, RP11-389O22.4, RP1-136J15.5, HNRNPA1P18, RP11-471G13.2,
HNRNPA3P1, RP13-347D8.1, AC009502.1, HSPD1P1, EEF1B2P6, ACTR3P3, C1DP2, NECAP1P1, RP6-29D12.3, EIF4A1P10, CTB-52I2.4, RP11-204K16.1, RP11-543E8.2, SLC25A5P8, KRT89P, RPL36AP21, POTEJ, PGK1P2, CCT5P2, AC068137.13, RPL36AP6, CHCHD3P1, PTBP1P, BTF3P7, KB-1205A7.1,
RP5-837J1.1, RP11-574F21.3, EEF1A1P7, MTHFD1P1, RPL30P14, RPL7P57, ANP32BP3, RPL7AP66, EEF1DP5, PLA2G7, BRAFP1, GRK6P1, RP11-123M21.2, EIF4BP6, HMGB1P12, CTAGE11P, RP11-467L13.4, RPS8P6, PA2G4P2, CTD-2643K12.1, RPL18P13, CTD-2061E19.1, VDAC1P11, HSPA8P14, AC000077.2,
NDUFAF4P1, RP11-641A6.5, SLC31A1P1, RPL7L1P12, CTA-714B7.4, HMGN2P22, RP11-543B16.2, RP3-514P16.1, RP11-480I12.2, RP11-215P8.1, FTH1P5, UBE2NL, DNAJC19P9, ATP5F1BP1, RP11-347H15.2, RPS15AP9, AP000568.2, RP11-6F2.3, RPSAP31, RP11-147K6.2, AC006445.6, RP4-580O19.2, RP11-451J24.1, RAP1BP1, HSPD1P2,
RPL21P6, AC111200.7, RP11-106D4.3, RP3-406A7.1, ACTG1P17, HNRNPA3P16, RP4-803A2.1, AC005534.6, RPS4XP21, AC017079.3, AC002056.3, HSPE1P2, RPS8P3, HSPA1L, RPL10L, AFG3L2P1, SNRPCP8, RP5-1041C10.3, PSMC1P8, COX6CP16, PTMAP2, RP11-680L20.1, AC026271.5, NPM1P43, ALDOAP2,
RPL7P5, GAPDHP44, RAP1AP, RP11-334L9.1, HNRNPH1P3, RPS4XP10, CBX3P4, RP1-182O16.1, RP4-682C21.2, UBBP3, HNRNPKP1, RP3-406A7.3, MRPL2P1, TMED10P1, POLR2MP1, RP1-319M7.2, RP11-481K9.4, TARDBPP1, AC016716.1, TOMM20P2, TRIM34, RAB1C, RP11-641C17.1, HNRNPH1P2, RP11-397E7.2
